Organism: Homo sapiens
Source: ChIP-Atlas target genes
Method: ChIP-seq peaks within 1 kb of the transcription start site, averaged over public experiments; at most 1,000 genes are listed

Genes ranked by mean peak score (1000):
SDE2, ANPEP, DENND4B, ARHGAP25, C3orf86P, HHEX, LST1, CBFA2T3, ARHGAP4, STXBP5, PPP1R16B, MEF2C, F2RL3, P2RX1, LAPTM5, NIBAN3, STOM, LYL1, CPXM1, MARCHF2, MPO, GCSAML, SHANK3, RPS6KA1, NFKBID,
HCST, KLHL6, LUZP1, RAB37, PI16, CYB561, USP15, SIPA1, SPATC1L, CALR, SLC39A3, BNIP3L, MTRNR2L8, TMIGD2, IL17RE, CENPC, CPA3, CD244, MYO1G, ELMO1, MAP1LC3B2, MRPL34, TMC8, ITGA4, ARSG,
SPN, INSC, HEMGN, ITM2A, MTRNR2L2, LPXN, SLFN14, TPM3, WDR74, RASAL3, ITGAM, SPATC1, FKBP1A, SPDYC, C21orf58, SPINK4, GSN, TBKBP1, CCM2, TMBIM1, NFKBIZ, LAX1, MS4A3, ITGA2B, NOS3,
H6PD, SIGLECL1, ATP2C1, RGS18, PRR5, SLC26A11, SGSH, JUP, IGFBP7, UNC13D, TYROBP, FIGNL2, CDYL, TRAF3IP3, RNF149, RNF220, MAST4, ATP2A3, LY6E, LGALS12, MYL12A, EXOSC4, CSRNP1, ODAD1, LAIR1,
PRKAA1, STYK1, ARID5A, KAZALD1, MRTFA, COXFA4, ERLIN2, CFLAR, MVB12A, ARHGAP27, UNKL, S100Z, YTHDC1, ZNF787, PROX2, TSPAN32, C11orf21, RAP1GAP2, ICAM3, CD33, OSM, ALG1L2, WT1, CMIP, IQGAP2,
GHRL, GNG2, CNKSR3, PLEK, C1orf174, IL18RAP, PIGV, C1RL, PLCB2, SIGLEC6, GP6, MXD3, SLC45A4, TMEM88, RD3, DENND2D, LATS1, LGALS8, RFESD, ANKRD13D, SH3BP2, ARHGAP30, CAP1, CSF3R, CD1A,
MMRN1, AIF1, AOAH, IL16, TES, THAP1, SH3TC1, BPI, NFX1, NBEAL2, BST2, LTB4R, SYNRG, PPCDC, SVIP, PSTPIP1, RGPD2, RGPD1, NIBAN2, TRPM2, TRABD, KIAA1586, PIK3CG, ETV6, MPG,
ZNF451, PLEKHO1, INO80B, TREML2, MAPK14, MYLK4, ARHGEF18, PLAUR, KMT5B, PLSCR2, P2RY14, IRF5, CEACAM21, PSD4, MBNL1, TACC1, SIRT4, TNFSF4, OXER1, RAC2, ECT2, ZMAT3, ICAM1, NLRP3, PRKD2,
GPT2, TM7SF3, ACOT11, RNF166, SEC14L1, ULK4, DUSP3, CFAP97D1, C20orf203, CAPN14, RASSF1, LMBR1, CFDP1, VPS35L, RFX1, STMP1, SPI1, ATP2B4, APBB1IP, DEFB124, ADGRE2, TNFRSF4, DOK3, KCNAB2, GRPEL2,
SPNS3, RGL4, NINJ2, CXCR3, TMEM64, C12orf57, MALT1, BANK1, ASIC4, ARHGAP22, MED14, MRGPRX2, DHTKD1, TRAF3IP2, FLRT2, GALNT3, SCFD2, LOC388282, FCHSD2, POLR3B, SMG6, PLEC, STAT1, CCR4, PYROXD1,
RASGRP4, DBNDD1, POLDIP3, KL, SP2, GP1BB, STRADA, GPR68, PLEKHG4, HELZ2, VAV1, SDCCAG8, CEP170, RAB27B, NSFL1C, ADA2, UMODL1, NEDD9, DNAJB2, SEPTIN9, DRC7, CACNA2D4, C2orf66, OR1E2, FERMT3,
FABP6, DAP, THUMPD3, SLAMF1, RXRA, MFAP4, TLR1, GMFG, CLIP2, WDFY4, TRMT6, MCM8, RASSF5, CCL4L2, TPRKB, GDF3, TDRD7, FGFR1, CTTN, ACVR1C, GAPT, LFNG, ORAI3, SPTBN5, MILR1,
CD53, RGS14, FLOT1, ST6GAL1, ZNF821, LAMB3, DYNLT4, BTBD19, STAB1, TRPM6, DNAJC1, HCK, UBFD1, SIRPB2, EARS2, PEX3, ADAT2, CIMIP4, SMARCD2, ATP13A2, ATP8B2, CCPG1, PIERCE2, RIMS2, OCSTAMP,
DBN1, PEAK3, P2RY11, TAL1, RGL2, CD200R1, SYNPO2L, ATAD1, SNAP29, PI4KA, PRKAG1, CAMP, P2RY6, SLC22A16, CXCL8, COPS7A, C1QTNF3, USP50, PLEKHG1, RNF125, TPT1, RHOH, THOC1, CNR2, KCNQ5,
KANK3, CCAR2, TMEM182, SLC67A2, SIGLEC15, PLEKHA6, SLC39A8, AGAP2, TM6SF1, P2RX7, ZDHHC4, KCNK16, MGAT1, MDM4, ST3GAL5, DACH1, PLCXD2, SERPINI1, PDCD10, RIMBP3C, RIMBP3B, AIG1, PRSS57, CD93, RASGRP2,
KRI1, RASGRP3, SLC35A5, ATG3, CHCHD2, PPFIBP2, ABLIM1, CREB3L2, KCNIP1, BCL6B, CMTM5, DOCK8, TPD52L2, GBA1, ABT1, OR6J1, RTKN, PIK3CA, SPAG4, BCDIN3D, TNFRSF14, RUFY3, SRSF10, SACK1A, SPAG8,
ZMPSTE24, RNF168, CCDC88B, SLC39A13, ARAP1, MSL2, GP9, CCL4, RFX8, MAFG, SHF, MICOS10-NBL1, MICOS10, RIMBP3, RAB8A, ADGRG5, NOTCH2NLA, HEYL, LNPEP, MYL12B, TNRC18, ADAMTS3, ZNF385A, SLC33A2, ARMC5,
CHRNA5, LRFN4, HMGA1, DUSP6, OSBPL8, CCR2, DR1, AVIL, CSF2RA, CLIC1, ZC3H6, PDE8A, S100P, TIPE1, RALB, IFT70B, XRRA1, SPCS2, STAU2, TIPE2, ZNF143, SMARCA2, ZCCHC4, C19orf53, LIMD2,
NOTCH2NLC, CORO6, MTMR9, SLC25A25, HMBS, TBC1D10C, NAT8, LRRC70, LDLRAD4, DCANP1, S100A2, SLC16A5, SELENOH, MTF2, FLVCR2, ILKAP, CHIC2, APOB, FHOD1, PAQR5, S100A9, GLI4, NHLRC2, DCLRE1A, UBA6,
ABCB1, DOCK11, MIR3667HG, TMEM123, PTK2, MLC1, HDAC6, DYNLT5, ATXN7, RRM2B, CYP2U1, H4C15, H4C14, PACSIN2, CYP51A1, RNASE2, PRXL2B, FCGR1A, MDC1, BEND6, ROCK1, H4C12, ELK3, TMEM255B, ADCY7,
STAP1, P2RY8, UBLCP1, LYG2, WDR5B, GYPC, TBX15, SIGLEC1, MTRNR2L9, APPL2, S100A16, MTMR1, NRP1, SNX3, PPM1A, FCGR2A, EXOC6, SNX10, UBE2L3, MRPS23, NOTCH2, ERG, PEX2, PPP1R9B, C11orf24,
ARHGAP45, TNNI2, RNF121, LOC100133315, CTSG, PGM2, PRKCH, RAB14, PRDM11, TOR1AIP1, SEMA3D, SULT1C2, SH2D3C, KLHL23, KCNMB3, LGR5, TGFBR2, ZCCHC24, UBASH3A, FDXR, B3GNT9, RASSF2, RAB44, NLK, STXBP3,
FBXW2, TAGLN2, B3GNT8, OXR1, BTRC, JRK, HEMK1, PARVB, HYLS1, FOXP1, ESCO1, CBY3, HSD17B11, SKIL, CORO1A, RSU1, FBXO4, ARRB1, NAIF1, STBD1, ALOX5AP, PTGS2, ICAM2, GIMAP6, PPIL3,
PIK3C2B, NIF3L1, HERC1, MCMBP, LBR, RAB11A, GJB6, CIC, EHD3, ZZZ3, NMB, FCGRT, MCF2L, FXYD2, NFE2, SLFN13, CEBPE, ZG16B, PLAGL1, PDE1A, NEK6, MOB1B, GPR141, AKNA, CCR7,
TP53BP2, NCF4, LUC7L2, GAPDH, FMC1-LUC7L2, FAM120B, NFKBIA, MFSD2A, IFITM2, PBXIP1, FKBP8, RETN, MYH9, CLEC10A, HECTD2, PPP1R11, SLA, SF3A3, MED25, LGALS2, SDHAF2, KCTD18, CPSF7, BEST1, CCDC88A,
ZNF668, PIKFYVE, ID3, H4C11, ACAP1, STING1, CGAS, MS4A7, EVL, AMPD3, SPP1, CUEDC1, PRDM10, MISP3, COX7A2L, PLAC8, MLEC, ARHGEF5, MATR3, RNF216, SIRT7, SRCAP, LOC730183, MSANTD1, ZGPAT,
ARFRP1, TTI2, OSBP, GRAMD1A, LILRA2, LSP1, TNFSF13, PRMT3, IL1RN, SLC16A6, ARHGEF1, LPAR5, VAMP5, SAMD3, FOXJ3, SLC35E2B, MGAT4B, TMEM229B, CCRL2, SEH1L, MS4A4A, CBLL1, ZNF24, DHRS9, P2RY10,
ARK2N, MPPE1, CNOT2, DCP1B, MC1R, HUS1, RPS3A, RCC2, GIMAP8, MKNK2, DUSP2, ASB1, MRPL38, IDNK, SLC22A4, ADPRS, RBM7, MADD, C11orf71, YTHDF1, SMAP2, DAAM1, LIMS1, CCN2, CERCAM,
VSTM1, TMEM131L, TMCC2, ARHGDIB, AGTPBP1, PECAM1, ST6GALNAC6, SLC16A3, GBE1, TNFRSF10C, SNX21, OGT, H2BC21, H2AC21, H2AC20, ZNF558, RIPOR3, SLC18A2, PRPSAP1, BIN2, SLC1A4, LGR6, FMC1, DNM2, RNF19A,
RAB5B, MRPL53, ZFP69B, MX2, ASGR2, SOAT2, SLC35E2A, PIEZO1, ELF1, DPEP2, CST7, NARF, APOBR, CYP4F3, REPS1, NR1H2, S100A5, GFI1, TMEM154, ARHGEF35, NOTCH2NLB, NFE2L1, GLS, CD48, RABGEF1,
PRKACB, DSCC1, MYO1C, MEMO1, CSNK1G2, TTR, NBN, HIBADH, DMAP1, PHAF1, CNOT10, RIPOR2, GGNBP2, FUT1, FCER1G, PLAAT5, SRBD1, DNAAF2, RNASE6, NDFIP2, CLEC12A, TRIB1, GTF2A2, EVI5L, P4HA1,
GJC3, BEND3, KRTAP16-1, VNN1, TIGAR, HNRNPL, PDE4D, PCM1, PAN3, DENND1B, VTA1, NMBR, PSMC1, TIPARP, RELT, PSMD14, KCNK17, CFAP298-TCP10L, CFAP298, GIMAP1-GIMAP5, GIMAP1, ECE1, CACUL1, SSH1, CCNT1,
ZNF32, TGIF1, PAXBP1, LRRC59, PRDM1, VAMP8, NFKBIE, APBA2, TPP2, TGIF2, RPS6KC1, PIK3R1, IMP3, XAGE1B, XAGE1A, TMEM273, SLCO4C1, PJA2, ZNF410, TRIM22, RPL10A, FHIP2A, PDLIM2, FAM110A, FNTA,
TFPI, SLC19A1, MAP3K8, CTDP1, NAB2, CAMK1D, AMPD2, IFITM1, FRMD8, RAB4B, KLRG1, ZBTB7C, DYSF, HEPH, MTRNR2L10, ARHGDIA, MRGPRX3, FBXO41, ZBTB45, BAX, ADORA2A, ECHDC2, LTC4S, SFR1, LCN2,
ABCB6, TOE1, SCAP, MUTYH, SYNJ1, RNF187, COLQ, CLEC4E, PGD, CTDSP1, RTN4RL2, TFAP4, INTS4, INPP5D, PIK3CB, FSCN3, XTBD1, FUT7, PTPN7, SYK, HENMT1, FGR, PISD, CYRIB, CYBC1,
KAT6B, IGF1, ASF1A, ZBED4, NKAIN4, ACACB, PGAM5, POMP, OGG1, NDFIP1, KHSRP, DEF6, ZNF77, H4C3, AKR1A1, MICAL1, INPP5F, FBXL17, RAPGEF3, CSK, USP3, NUP107, TTI1, TMEM60, RPRD1B,
PHTF2, MAP1S, ICE2, ANXA11, BCL2L13, ARHGAP31, PICALM, SURF2, SURF1, RAP2C, SIGLEC8, RNF44, CYB5R1, ZNF555, H2AZ2, SLC2A3, MRGPRX1, VPS16, TMBIM4, SEPSECS, RPL39L, PCED1A, METTL23, JMJD6, CFAP20,
H3C12, GBGT1, RAB11FIP1, DNAJC11, ZBTB47, PIGW, MYO19, MAN2A2, C8orf88, PSEN1, MYPOP, PPM1D, PACS2, FAM124B, CALCRL, VGLL4, SNU13, PMVK, CD300C, SNX16, HNRNPA3, ZSCAN31, WTAP, SOD2, LEPROT,
LEPR, NFYC, CTSK, ERLN, PPT1, ATP5F1B, ZNF408, ARHGAP1, TRERF1, NCOA4, LTV1, LACC1, KHDRBS1, CCDC122, ASNS, SOX12, SLC17A5, ORAI1, GOLGA7, CARD8, TTC6, FOXA1, PES1, IL6R, IDH2,
H4C13, LILRB1, IL4I1, IFT27, GP5, RNF139, HSPA6, HHIP, ZNF22, SLC67A1, CD164, GCNT1, PARVG, OARD1, NFYA, MANSC1, NUDT7, IL33R, ERCC1, CTNNB1, THAP9, SUSD1, SEC31A, RASA1, TKTL1

Factor: LMO2 (LIM domain only 2)
